XBP1 (X-box binding protein 1)
Homo sapiens, DoRothEA

Confidence scale: A (highest, curated) to E (lowest, predicted from motifs or co-expression)

Confidence C, positive mode of regulation (16):
AMOTL1, CACNB2, CTNNA1, DOCK1, DTNA, FANCC, FRMD4B, JCAD, MYT1L, PRNP, PRPF31, RAPGEF4, RUNX1, SND1, SPEF2, ZZEF1
